GO term: rDNA binding
Species: Caenorhabditis elegans
Database: Gene Ontology annotations
Description: Binding to a DNA sequence encoding a ribosomal RNA.
Identifier: GO:0000182
Synonyms: ribosomal DNA binding
Parent terms: is a sequence-specific double-stranded DNA binding
Aspect: molecular function
Evidence codes: IDA direct assay

Genes annotated directly (1):
- dao-5 (Nucleolar protein dao-5): enables, IDA PMID:24722283
